Organism: Homo sapiens
Source: Harmonizome dataset CTD Gene-Disease Associations (part 2 of 2)
Set type: disease
Association: gene-disease associations by manual literature curation
Measurement: association by literature curation

Genes, continued:
PIK3R2, GPRC5B, FARS2, INTS6, CTPS2, SGO2, SGK3, PLEKHB1, ATP8A1, GPR155, TREM2, NELL2, MFSD2A, BNIP3L, ADPGK, MTCH1, CEP350, RREB1, RUFY2, TMC4, LARP4B, REPIN1, YIF1A, MICALL1, KLRK1,
ARHGEF5, HAPLN2, CCNT1, ARHGEF39, RASAL1, NTM, AHRR, ALDH1B1, LCK, TNFSF9, LRRC27, CLRN3, BCAP31, SDK1, DPY19L3, NTF3, SELENBP1, TOP1, HNRNPU, TFAP2A, IFIH1, CRK, UGT1A4, TGFBR3, RUNX3,
GLI2, DDX17, HNRNPDL, BMAL1, COL5A1, MAP2K4, ZMAT3, TMEM163, ACSS1, IFI35, SLC38A1, BRD8, PIP4K2A, TYK2, RCC1, ABCD2, WNT5B, CREB5, VEGFC, TIMM8B, RBM5, ATP1B2, RNF43, CD200, PEMT,
CD9, FOXD1, CIDEB, SPRY1, PHF20L1, H6PD, PPIB, DSP, MXI1, AGO2, FADS3, DHRS2, CBL, ARPC1B, KDELR3, PSMC3IP, ST3GAL5, PPP2CB, BHLHE41, TNNC1, ITGA2, PTHLH, PNP, RND1, NHERF1,
NFAT5, TPX2, SLC25A20, APOA2, CD47, ATP10A, PPP1R14C, SEC14L4, BRD7, MANSC1, IFT57, ABHD14A, MDFIC, CALN1, QARS, SCCPDH, GRHL3, AMY2A, PAK1IP1, PELI2, A2M, IL11, EP300, WIF1, SH3GLB1,
ZFPM1, NEK4, GABPB1, WDR26, GRM2, NCF4, TIMM23, MICAL2, GPM6B, SEC63, PARVA, KANSL1L, HBP1, MAP2K3, IFNGR1, FCER1G, TTPA, PER3, CMBL, TERT, SOX18, SRSF5, THBS2, PEX5L, CCDC106,
KCNF1, GMIP, FAF2, LANCL3, METTL16, MIER3, CTU2, MAPK10, DNAJB1, SMAD4, PAX6, GLUD1, SLPI, HNRNPA2B1, PRDX1, BIRC2, RGS1, NFKBIE, BASP1, CRISPLD2, CHPT1, IL6R, EIF1, IFNGR2, GM2A,
SLC25A32, SNED1, NEDD1, NOP53, CERS5, SYNM, STON2, WDFY1, LDLRAD4, GET1, MICB, HACD2, SUSD3, APEX2, AP1M2, NXPH3, TRIM36, FOXL2, GUCA1A, HEMK1, IWS1, MRPL33, CYP4F3, IKBIP, QPCT,
PDP2, VAV2, DOCK8, SPRED2, PKIA, KIF3A, MYBBP1A, REV3L, TRIM28, JAM2, GALNT3, MAGED2, BACH2, SLC3A1, FCGRT, UQCRFS1, EPS8L2, RPL41, TRIO, ZMYND8, FOXC1, HMGB1, ATP7A, LYN, CEBPG,
DDAH1, SORD, EIF5A, GUCY1A1, ACTN1, DKC1, CSAD, SHMT2, COL4A2, PPP2R1A, SC5D, HMGA1, RRAD, NCOA2, P4HB, HADH, CDK2AP2, CTCF, CBX7, DNAJC10, AMIGO2, ME3, PIK3C2A, ATP5MF, UROD,
FXYD1, POLR1B, FARSB, TUBB4B, KCNB1, PDLIM3, RBM14, DAD1, ASIC2, CD70, ABHD14B, ELOVL1, CDV3, BCL11A, PRUNE2, BPNT2, CDH16, KAZALD1, ACOX3, STAB2, ERP27, CGN, HUNK, GRM7, GTPBP1,
WTAP, ANKRD22, NARF, CDC37L1, TMEM38A, TRMT6, UBE2E2, SKIC8, NT5DC2, CHRNA5, KRT7, RRAS2, ANKRD12, CS, RPS27L, GNRH1, MAT1A, UBD, CYB5R3, NPTXR, ZCCHC14, MIR134, KCNK15, PPP4R2, DZIP1,
KCNIP3, TM4SF5, CPNE7, AP3B1, MSH2, RSRC2, CHN2, SULT2B1, PUS1, PITX2, PRDM2, MPZ, PARP14, ABCF2, CHRNE, MAL2, LRBA, PTPRN, RHOBTB3, IFRD2, GPM6A, NNAT, GIPC2, ITGB4, FHL1,
ECI1, BOK, NBN, KCNN2, PRDX5, IL2RB, PRODH, RETSAT, MTSS1, PGRMC1, VDAC2, DNAJB4, BLVRB, PDE5A, ALDH1A2, HOXA10, GAS2L1, MARK1, RICTOR, ERO1B, KLF1, NRM, NRBP2, PNMT, SLC38A10,
NRG4, PLS1, MYRIP, CCDC90B, EYA2, SMURF1, PKN2, SENP6, NT5C2, INTU, EIF2B3, AP1B1, SERTAD4, FPGS, MTMR7, RAB3C, SLC2A6, ST6GALNAC4, SPATA3, CALM3, H2AZ1, SFTPC, FANCD2, GBE1, PTPRD,
F8, BLM, HPSE, SCN1A, LIMCH1, CKAP4, F11, PSMD8, OMD, TCF12, MYO1E, TRA2A, H2BC5, CXXC5, CCN4, ADAMTS9, GAS2, SNRK, COX8A, IL13, DUSP4, PDK2, PCSK5, ATP6V1A, ENPP1,
PRNP, TRNP1, PATL1, TBC1D10A, UBQLN4, DNAJB14, CANX, TAFA5, ADRA1B, CYP4B1, SH3GL1, PGBD5, LEFTY2, VPS8, LIN37, DOLPP1, PTX3, SEMA6C, SLC16A5, DESI1, STARD7, PIP5K1C, BTBD7, SLC25A30, PPP1R14A,
CALCRL, DEK, KRT13, NOP58, STEAP1, TSHZ1, NDUFA5, NAB1, MCF2L, SMPDL3A, IRF8, CXCL16, STXBP1, MAPK7, PEA15, CDC42EP5, ADCY1, CDCA4, APBB1IP, TMEFF2, NANS, NAP1L5, KAZN, PTBP2, RNF146,
MSRB3, HOXB6, FEM1B, SH3GL3, PRPF40A, SPRR1B, AP3D1, AIF1L, SLC25A45, PRMT7, ADAMTS7, SPOCK1, RBM15, SRR, TM6SF2, PHKA2, ARID4A, SLC9A7, CABYR, LYPLAL1, ANO3, MB, NPHS1, EDN3, AS3MT,
PTPN6, MAFK, SAA3P, ATP8B1, MX2, PNRC1, FOXA1, SOX2, EIF2AK2, CYB5B, ACSL3, FAAH, RAB27B, SLC4A7, LRP5, SNCG, AUH, CKLF, ARHGAP29, RUNX1T1, TRIM24, ACAN, KIF18A, RALA, DDAH2,
HMGN3, HMGN2, TACC1, HIBADH, GPLD1, OGN, SEMA5A, MACF1, GNL3, GOLGA4, GJA4, PNPLA8, TNIK, ATG7, LCAT, CFI, CHKA, HSD17B10, E2F2, GHITM, HPCA, SLC17A8, FGFR1OP2, SSB, PDAP1,
ATRNL1, XK, CLEC4D, IRAG2, ULK2, TCEA2, RFX5, CLIC3, PREPL, CHN1, HSPB2, GDPD1, SLC24A3, ARHGEF6, MYNN, CHD1L, AGFG1, MFAP3L, NAPA, SHB, NEB, TLK2, PARM1, DCUN1D4, PDZD2,
SLC6A1, SCARA3, PEX12, POLR2F, MIB1, SRP9, NUCB1, TSPAN2, CCNL2, STX1B, BLCAP, ITGA6, TYMP, PRDX3, DIABLO, CYP11B2, SYT9, B4GALNT4, FOXP4, TAAR1, NEUROG1, TRIM29, SLITRK4, TESK2, CEP95,
PSTPIP2, DDX54, MCMBP, TRPV1, MED11, RGS7BP, POLR2J, DTX3, LAMTOR3, GRID1, ADRA1D, EFEMP1, XPO4, ESRRA, SLC5A1, NECTIN3, HNRNPR, COX6C, RPS20, TMEM158, ANGPTL2, KIF1A, FGF8, ATP1A3, KITLG,
PIGR, PAK2, ACP3, MYO6, PSME4, LPIN2, GNMT, SLC38A2, CXCR6, RBM12B, DBI, HOTAIR, KLF17, LTA, SELL, ISM2, EHHADH, LAMB3, IDH3A, BEX1, TSPAN13, CBLL1, FGB, RAB5B, HCLS1,
TRIM54, OAZ1, ITM2A, LHFPL2, RCOR2, AP3M1, PLXNC1, JPH1, GLRX, GALNT15, PARPBP, PTPN1, HNRNPH3, SLC25A24, CD3E, PRKX, RNF34, GNG12, TTLL7, ECHDC3, SFXN3, KMT2C, RAB12, RCBTB2, PPP1R9A,
PRICKLE2, FPR1, RAB15, TRMT1, TOX, ABHD11, SRP72, GPX6, STRA6, NEIL3, AADAT, HOPX, SLC12A4, TMED2, SYN2, UBE2L3, SMAD6, WDHD1, TPMT, GMFB, TRPV2, CCT7, LBH, H1-10, RNPEP,
DLK1, PROX1, IL13RA1, DLD, COQ8A, NKAIN1, ALG3, UBA52, PLA2G12A, CAMSAP1, KCTD20, SSR1, TMEM68, TSLP, SOWAHA, TMEM108, ACBD3, MRPL40, JMJD6, NAV2, LRRFIP2, LPAR3, TUBD1, MEST, SLIT1,
DIRAS2, DDN, SPINK1, ADCK5, SQOR, TMEM144, SLC67A1, THUMPD1, XRN1, SLC35A3, RHNO1, MRAP2, FASTKD5, PRELID3B, TMPRSS4, CAPN9, TNFRSF11A, EREG, PYCARD, ART4, PSMB3, MRPL18, AP2B1, BUB3, SKI,
AHCTF1, LARGE1, STAMBPL1, GNA11, CELSR1, BARD1, COPB2, TFCP2L1, SPINT1, NELFE, TPH1, HJV, PPP4R3B, ADH1B, SH3BGRL3, CRLS1, SLC16A3, RALGAPA1, ISG20, ATP6V0E2, SRSF7, CERT1, UIMC1, SEMA3A, PHLDB2,
EEF1A2, COX6A2, UBE2D3, CLCA1, DHODH, C1R, SMO, PTGFR, MTHFD1L, GABRA4, ENPP3, SYNJ2, SACS, ELOVL3, PSMB8, EPHA2, NOX1, XPC, MT1E, SNAI2, ALDH7A1, ANLN, GATA2, TFAM, GDPD5,
MXD4, DCAF11, TLN1, MPP7, ERC2, GTPBP4, PSCA, WLS, SNRPA1, BACE2, LDHD, ATP9A, PITPNM1, RALGPS2, ARF3, ANXA11, HCN4, PCBP1, HNF1B, LAT, CLUL1, CARS2, TPPP, PSMB1, SULF2,
PRKG1, PSMA2, UBE2I, MX1, ART5, CYFIP2, WDR11, RIF1, PDP1, POGK, AGAP2, SULT1E1, RNASEH2A, GRIN3A, ACY1, PACC1, CST8, CST6, CSF2RB, SULF1, CHMP2A, MORC4, ATP5F1E, PRR15L, CRYBG3,
PIN4, IL10RB, EI24, CRELD2, PSTPIP1, LYPD6, DHX33, GORASP2, UBE2Q1, PRDM16, DAXX, FMN1, SDCBP, SLC30A9, OLIG3, PAX7, PTGR3, RTN2, SLC5A9, MED28, SLCO3A1, IRF6, CGREF1, PCK2, PPP1CB,
ARHGAP15, MMD2, IQGAP1, ZBTB22, PELI1, SEPHS2, LTB4R2, TYROBP, NFASC, HMGA2, PTGER2, MTTP, PPARGC1B, NDC80, NFKBIB, IFNB1, ITGAL, PPAT, CREG1, ADAM9, UBE2L6, RECK, TK2, HTR4, ERCC6L,
SCNN1G, SUV39H1, GGT1, MEOX2, IQGAP2, ALDH9A1, RPN2, SEMA4D, CPEB3, GAS2L3, MEIS1, BCL2L13, ARL3, ADSS1, ATOSA, H2AZ2, GNG7, SMYD3, HSPB3, EIF4E2, FZD8, PPFIBP2, TMEM45A, RNF145, SNX16,
PFKFB2, SETD5, CPAP, CEP57, CACNB3, UBE2K, TFB1M, SLC15A4, AFAP1, PHB2, EPC1, SEC23B, MOCS1, MADD, SCARA5, NKX2-1, PEX2, PTPRA, PGC, FZR1, ATR, S100P, AVPR1A, HSP90AB1, CD55,
ACAA2, ADRA1A, ATF6, PLA2G6, SKA2, ELAC2, FANCG, USP16, TSR1, LRP8, MIR15B, ATAD2, HSD17B11, ARNT2, EFCAB7, ATP5PO, PICK1, RAPGEF4, SETD7, TUBG2, STX8, FAM89A, TNS3, CANT1, PERP,
ZDHHC7, SLC16A10, MLXIP, STK17B, CD6, TRAP1, COL4A4, FGFRL1, TRHDE, RANBP1, CREB3L4, RBM4B, CCDC88C, RGMB, DPP6, FKBPL, ARVCF, SMYD5, SLC39A14, ADH1A, MECP2, NFIA, HLA-DQB1, MMAB, SLC25A36,
SERPINA5, WFDC1, TRERF1, KRT16, SLC27A3, IPO4, SAR1A, CENPH, NOVA1, RHPN2, NAA15, PATJ, SLC39A7, PPP2R5E, RRAGD, CCNT2, TRIOBP, HR, SEM1, FMOD, CYP11B1, PTMA, PSMB6, SERPINB9, GARS1,
IFI44, HDAC5, FUT8, SLC10A2, FDX1, E2F7, POLA2, DTL, MVK, UQCRC2, MSX1, SYK, CAPRIN1, NR0B1, GPSM2, BAZ1A, NFXL1, MYOZ1, NLRP5, ZBTB26, BMP8B, VMA22, DDX49, WDR37, GMNN,
PPT1, KLC1, TRIM59, MEN1, TOB2, PDCD2, CD302, IL32, NKD1, JCHAIN, RASSF2, EIF4G3, RFTN1, IFNAR2, SUV39H2, CYB5R1, SMOC1, PANX1, MEG3, MORF4L2, PTPRN2, FH, GPC2, NKIRAS1, GTF2H3,
TSPYL2, MIR150, TUT4, CCL19, NSD3, TM2D1, GNA13, ITGBL1, GNG3, TAF5, ABHD4, SLC7A7, PRXL2A, AGPAT1, AMDHD2, POLR1A, TWIST1, STEAP4, ATG4B, ADH5, CYSTM1, SDF4, HDHD2, NPRL3, PAX2,
HBA1, BICC1, FIP1L1, PRMT6, GJA3, DIPK1A, IFT20, POLR2E, NLK, ST3GAL1, PPM1J, ARMC10, STAC2, CNNM2, GPR39, KLK3, IL24, MAFG, TNFRSF9, CRAT, PARK7, LTB, KRT14, RPL23, ACAA1,
ACADS, GPT2, CSNK1D, FBLN5, PTMS, CDK7, HTRA2, GJC1, FOXN3, TIAL1, EOMES, SRSF11, NPHS2, TROAP, CSPG4, AP1S2, MXD3, ATP6V0C, CLN8, SESN3, ALDH8A1, BSPRY, PBX2, MYO1D, CNN2,
DPEP1, DNAJC9, COX7A2, SLC35D1, TLE1, IRF2, DAO, MPDZ, PCCB, PANK1, LRP1, HK1, SCP2, RBL1, NAT2, SHBG, CAMKK1, NADK2, CTSF, TREH, HKDC1, OCRL, FNDC1, RASGEF1B, MRTO4,
NIFK, CBFA2T3, UBIAD1, FER, TAF5L, QRSL1, RRP15, SLC44A2, LCOR, SLC30A6, MICALL2, CILP, POPDC1, IYD, P3H3, MICAL1, RHBDL2, RABEP1, GDF11, TMEM41B, IRAG1, PDX1, DCT, OTC, ELL2,
ANK3, CSNK2A2, PSMC3, NAB2, COX4I1, ELAVL1, PABPC1, MT-CO2, DUSP2, APLP2, ADAM1A, ZNF703, ADIRF, FGF17, PHACTR3, PYGO1, PRDM4, TTLL10, NOP2, VAX2, WDFY2, NR2E1, MAST1, STAP1, ADAMTSL1,
CEP20, RTCB, C1QTNF7, FHIP1A, MIGA1, ABCC12, MYD88, RASA3, JARID2, CHST15, ITM2B, ARHGAP22, UBFD1, KRT4, PRP4K, SCLY, AHSA1, CKAP2L, SLC25A27, ST8SIA4, CCDC80, NPTX1, KCNE2, TACC2, ROBO2,
PLXNB2, EML2, PALM2AKAP2, SCAMP1, VASN, RLIM, GPD1, TRIB1, MAP3K5, CYP51A1, OPTN, STAT5B, CAV2, IL10RA, KAT2B, FBN2, ATF1, KCNJ2, NR1H2, IFNA1, LIPG, BCL10, ITGB3, IL15, DECR1,
LPCAT3, G3BP1, MEIS2, CHCHD10, TMED9, ROR1, KPNA3, PPFIBP1, REEP5, MAP3K4, TIE1, PALS2, CRYAA, BMP5, EVL, ELK3, TPBG, DNM2, USP7, ERGIC2, ACSS3, MPHOSPH9, WDR47, DYNC2LI1, MAT2B,
KCNC3, PLA2G4C, TWF2, EPDR1, USP31, PUM1, PRPF18, FGF6, GLIS2, SUSD4, TUBB1, RCBTB1, CDH7, SCAND1, PLEKHG3, SLC4A11, PRR15, NOP16, DPP8, PARVB, HINT3, ITGAX, DCK, EMP3, INCENP,
PSMB10, CHAF1A, CHAF1B, MDH2, HSPA4L, VNN1, TP53I3, SLC23A2, RAD51C, MT1F, GRPEL1, PDLIM1, CELF2, RYR1, PPM1D, CXCR2, AQP4, RGS19, CSF2RA, BAIAP2, PELO, COL5A3, LRIG1, SDHA, JMJD1C,
EFEMP2, RASSF1, HMGN1, CSNK1E, GPI, GSTM4, IFI44L, FILIP1L, NFE2L3, CISD1, TBX21, NDUFS3, NDUFS8, PTER, E2F5, LTBP4, FNTB, AGL, MAGI1, KIF5B, SEC62, VPS52, MCF2, ISLR2, TRIM9,
CHIC1, DENND1C, SPIRE2, HELB, FBXO34, HOXB8, VPS11, FAM167A, PIGY, ASPHD1, INO80D, RNF185, SH2D2A, CCL4, HOXA11, SYT7, ADAP2, WDR19, TCAP, CPXM1, MARS2, DOCK7, RASL11A, KCMF1, IGSF8,
RNF125, CBX2, ATAD5, POLR3B, DHX15, TP53BP2, LLGL2, RNF19A, VAPB, ESCO1, JPH3, GNPTAB, ITPKC, SPTLC3, WNK4, G6PC3, MICA, FARSA, FGF3, CAB39L, MRPL20, SPEN, MCU, ARSG, SLC26A11,
TMEM63A, MYEF2, GABRA3, IL17RA, LMO1, CLSTN2, NIBAN2, TSGA10, RPL22L1, SEC61G, VPS41, E2F6, TUBA3E, ERI2, TMEM38B, DNMBP, RBM47, MYOCD, TMEM116, METTL3, DOK2, PFKL, BDH1, PYGM, RHOC,
VTN, FAH, TNFRSF10A, SERPINA1, PAQR9, RPS24, CAMK2G, PSMA3, IER5L, TRPM4, G2E3, FUCA1, TIMM17A, DEFB1, S1PR2, APOBEC3B, MYO5B, CAVIN1, HSF1, ZWINT, CD40LG, PPP6R1, SERPINB5, ERCC5, ADORA3,
FLNA, PTGER1, SLC39A4, GAS1, WT1, TAP2, SYT2, SYT5, DENND2D, MTM1, SLC25A33, RFC2, COL27A1, CTSE, DLX5, TTC14, B9D1, CTBP2, CAMTA1, HEG1, PXMP2, MAP3K12, CTNNA2, FZD9, RAD1,
LONP2, NSG1, PGM2L1, NPL, SPAG9, AMD1, TRAM2, FBXO9, LBR, NEU1, PRKAB2, HGD, CPNE3, NCALD, TUFM, PLVAP, PYCR1, S1PR5, MIA, OPCML, PCCA, LAMA4, SH3BP4, CASZ1, AVPR1B,
YIPF5, TXNL1, RFC4, UGT2B15, ACOX2, PEX11A, UMPS, EPAS1, BCAR1, LAMA5, OGG1, CGB3, NACC1, SYT3, OTP, INTS11, SORCS3, KRTCAP3, ANKLE1, CBFA2T2, SNRNP48, MARVELD3, PRDM13, ADAMTSL5, COL26A1,
OLFM4, SHC2, FOXI1, CD96, SCYL1, ALPI, H3-3B, SLC37A4, KIF20B, F5, PARD3, ENDOD1, ARL4D, ASGR1, PMVK, LGR4, GTPBP2, RPL32, SIRT3, MLLT11, KLF12, ATP6AP2, SLC25A13, BMI1, C1QC,
CD27, LIAS, GANAB, OSBPL8, MIR146A, PTPRM, HBG1, BEX4, OSR1, HLA-G, INSL6, PDHX, SEH1L, MBOAT1, MYCL, GREM2, GNB4, GTF2A1, PXK, SDAD1, CENPQ, FTSJ1, INTS7, API5, SESTD1,
QTMAN, MED14, PID1, RAB1A, ZNF207, CEP68, TLE2, SAT2, RASAL2, GMPR, KCNQ5, CNNM3, SLC12A2, XRCC3, OGT, IGFBP7, CCL22, RPS19, POLD1, MYCBP2, CSTA, RAB8B, POLE, CD3D, ZWILCH,
PAX8, CAMP, LHFPL6, TARS1, RHOBTB1, STIL, DAP3, YAP1, ACTG1, TNFRSF21, TST, TRAF2, CXCL11, FKBP15, NR6A1, CHID1, PREX2, EBF2, MIR17, TNFRSF10C, SGCE, ZBTB45, SOCS7, CEACAM5, DYNLT2B,
CAPSL, ABCB5, CRISPLD1, WDR48, NPAS3, GEMIN8, CDC26, ARHGEF25, HIC2, RSPO1, MAP7D2, TNNT2, MDP1, TMIE, CNOT1, C21orf91, ASB7, CWF19L2, APH1A, SYT4, TTC23, RIN3, SIPA1L1, EPHA3, EPG5,
PREB, CEBPZ, CHAC2, RAB8A, MYBPH, CLCA2, TRPM6, CD84, MAP4K1, MANBA, MEIG1, GRM8, CENPL, KDM5A, ARHGEF12, SNAP23, NANOS1, SPSB4, LRRC8D, CHRND, CD5, RYR3, SLC6A18, AKAP8, ZDHHC14,
WDR36, HLA-DRA, KAT14, CLDN23, ORC4, SPAG4, SH3BP2, NAT8B, BCAM, VSNL1, TDG, SORBS2, SCN1B, UBQLN1, EDN2, CUX1, PSMA7, CSTF3, ASCL1, DBT, VAMP8, TEF, XAF1, NDRG4, COX6B1,
NUP58, ARPC2, PDE4A, KCNN4, LAMP2, CTSC, MIR455, CST4, DUOXA1, ZFAND6, SARAF, ICE2, TSPYL3, L3MBTL1, TPRG1L, FKBP1A, DIO1, CLDN3, CCR7, CD53, PSEN2, COX17, SARDH, NDUFA7, IMPA1,
ADAMTS5, HLF, PSMA6, GSPT1, VPS13B, SHANK3, MPHOSPH6, KCNA2, LYPD1, SDCCAG8, DEXI, PLCL1, TRAK1, CSRNP2, SLC6A14, OLFML1, STK38L, GNG4, HSF2, MT1M, PDGFD, SPIN4, ELL3, CENPW, NRXN2,
RRP1B, CDK13, SAXO6, SH3RF1, LYNX1, UBE2V2, ORAI1, KMT2E, GCSH, MREG, GRHL1, RCOR3, SAC3D1, CTBS, DMPK, TNFSF13B, RHOBTB2, GAPDHS, HACD1, PRPF38B, PES1, MUSTN1, KRT80, AK5, BANP,
IGF2R, TRAF1, CD63, TMEM168, IFT56, BOC, AOAH, USP6NL, CHCHD7, HS6ST1, DCTN2, VTI1A, SCGB1D2, CAMTA2, TIGD2, PALM, EPB41L4A, ACSF3, TTLL11, RFX7, HHAT, SUFU, ZNF385B, RASL12, ATL3,
REEP2, WAC, THSD4, RNF8, MIR20A, HEXIM2, VSTM2L, ZBTB46, GLUD2, USP21, CCDC116, DNAJC8, ERI1, BARX2, WIPF3, TMEM115, RNF183, MYL10, USP45, PHF13, ADRA2C, AEN, SLC4A2, CCNH, SGK2,
ACTR3, ARRDC2, MARCKSL1, CYLD, CACNA1D, SON, NRTN, LMAN1, SLC26A2, ACOT7, CDC7, RPS10, HPRT1, HPX, GABRB1, DFFA, STC1, PLAGL1, PTPRF, CLMP, SIPA1L2, TSPAN12, BCL2L14, AMMECR1, NUS1,
FASTK, ITM2C, KCNS3, TTLL12, VIL1, SPTBN2, UFM1, HLA-E, GRIK1, NXN, CCDC86, FAM110B, B3GNT5, RNF6, MAD1L1, NIP7, GLCE, TTC39C, TMTC1, AKAP10, RNF213, PAK6, RPS6KC1, CD320, HCFC1,
PCMTD1, GPCPD1, FKBP3, MCFD2, RAG1, RPL5, PLAA, CAVIN2, KRT15, PFKFB4, LTBR, GNG11, RABGAP1L, RRAS, GAS7, CLGN, SMARCA2, MSX2, RECQL4, SAA2, RPS8, PSMB9, TSC2, CHRNA7, DUSP5,
GPER1, BACE1, VAV3, C8B, TSKU, HACL1, EIF2S2, BCR, H4C16, ALS2, RPS15, CHST7, MACROD2, SBSPON, ADCY3, LSAMP, MRPL17, MRPL19, TMEM130, MAB21L1, ABTB1, REST, ADNP2, MBOAT2, MRPS27,
POU3F1, BLTP3A, SLC35E1, ICAM5, TOPORS, ST8SIA5, ACRBP, SLC10A6, PHF5A, ILKAP, MMP28, WWC1, RNF7, TMEM125, DTNB, F9, CXCL6, ALYREF, MRPL53, USF2, DDO, PGAM5, CD1D, PLEKHG1, ATG2B,
DPF2, TMEM229B, RC3H2, UGT2A3, DPP10, MIR203A, CCR9, RGMA, LDB3, GNS, AARD, CBX1, MTFR1, RSL1D1, ATP6V0A1, ME2, VTCN1, DDX39B, GALNT12, MTRR, CDCP1, SLC25A23, TCAIM, WDR5B, ECHDC1,
SNAP29, OSR2, FRMD3, MTMR4, DEPDC1, MORF4L1, PLEK2, ATF7IP, PHTF2, ATP23, ZFP14, TLDC2, METTL22, HAVCR1, CFH, GSTZ1, HTATIP2, STAT6, MRPS6, BBOX1, ADAM8, ATP5PD, SCPEP1, RBM39, KNSTRN,
SLC5A6, IDO1, PPP1CA, FGFR2, VIP, S100G, FKBP10, TMC5, CLINT1, SPART, PPA2, IGSF6, AGXT2, TMCC1, PITPNA, ZHX2, GNG2, SNN, PCF11, TRIM25, KCNJ16, KCNJ15, TMEM45B, GSTO2, KIF18B,
PADI4, INPP5D, CTDSPL, STRBP, EIF1AX, LONRF3, DDOST, CLEC11A, PDE7B, ERMP1, SBNO1, RYBP, PRODH2, TINAGL1, TRIAP1, ARAP2, SRSF6, HDHD3, PPP2R5A, TMEM98, SLC25A19, ZIC1, BAZ2B, CREB3L3, SAA4,
CARMIL1, KIF5A, PTH, PAPPA, NR1H4, HFE, FBP2, CAVIN3, SKAP2, IREB2, MAPK11, LAMP3, RARRES1, RPL27A, IMPA2, CLDN2, HSDL2, PROK1, NCAN, CRTAM, B3GAT2, TRAPPC6B, ANAPC7, PLA2G12B, TPPP3,
RWDD2A, GOLGB1, ALPG, COQ5, GLT1D1, TAC4, AAMDC, FRS2, AJAP1, EIF4E3, TBC1D20, ITPKB, GALNT16, DTNBP1, DGKE, SSH2, MYSM1, U2SURP, WWC3, KCNE4, EHBP1L1, VPS26A, PPP2R3C, ARHGEF10, PIBF1,
SFXN5, ORAI2, TLX2, CEP152, NOL7, RNF44, ZDHHC5, TNNI3, ENOPH1, SLC16A14, FGD5, AHNAK, CYP26C1, GGT6, OLAH, MAK16, PRRT1, NEURL1, MTFP1, CEACAM6, BNC1, MIR99A, BEND7, USP8, TSN,
KDM5C, IL6ST, VPS13A, ACTN2, ALG2, HNRNPA1, NUDC, PLPBP, INPP4B, ABL2, PTRH1, PRKCSH, SMAD9, PRPF8, BAG4, FZD6, ZFR, MC2R, RTP4, MYL6, CPLX1, SLC43A1, RUVBL2, UBA7, IGF2BP3,
PNKD, TOMM70, CORO1C, GABRA5, HEATR1, ZCCHC7, RRAGC, HEBP1, CDS2, COPE, KAT6B, SPATA20, RPN1, RASA1, TUBA1B, HMOX2, ASL, AMPD3, TPM4, GZMA, GSTK1, IL16, SEC61A1, GNE, ALDH3B1,
EIF3A, LGALS8, PSMC6, NF1, RAP1A, TSC1, EPS8, DDIT4L, RDX, PRKCG, FOXE3, TMBIM6, ZBTB8B, MIR302B, TJAP1, MIR106A, AMIGO3, FAM199X, HARBI1, MANEAL, ANKS3, PKD2L2, UBXN2A, TTI1, SLURP1,
ECPAS, CPLANE2, PRDM12, PARP11, CCDC85C, MIR92B, ATP11B, PDILT, DMBX1, RPL12, CPA1, NFATC2, DIDO1, CD37, SDC3, DNASE1, DOCK4, RFK, SEPTIN4, BOP1, CUL1, LYAR, SLC17A5, IFT88, SSRP1,
SLC38A3, MUC4, PRMT2, RFC1, RPL9, FJX1, RNF112, MANEA, NAV3, NDC1, MSTN, EPSTI1, FXYD7, RBM33, MYL7, CD2BP2, CA4, IRAK3, BTD, PCOLCE2, GASK1B, PLEKHA5, PGLYRP1, SOCS5, SDR16C5,
GTF2IRD1, SERF2, CRCP, BCL2L12, DOCK2, ZDHHC21, TMEM134, SNAPC5, CHURC1, CPA5, SPATA6, DCAF6, POLR3D, TMEM64, KIF9, MIR34B, NUFIP1, TTYH2, TBC1D2B, FAM53B, DAZAP1, DISP2, SYTL4, IRX2, PITX3,
EIF2S3, FAM81A, MPP2, SLC44A3, PCDH8, HAUS8, HGS, KATNB1, PRPF39, CTR9, DNM3, SERGEF, NARS2, GATA5, TMPRSS3, ST7L, ASPNAT, BTBD3, PGAM1, HSD17B1, GCHFR, YWHAH, LY96, PDHB, AQP7,
STK11, POLG, GK, CRIP2, SLC15A1, RBBP6, STK39, C1orf174, DAB2, KRT10, DNAJA1, BEX2, SCHIP1, SNRPD1, ANAPC1, PSMD14, KDM2B, SFRP4, MR1, TRIM22, EXOSC4, PIN1, PURA, KIF14, NPR2,
CLCN5, BMAL2, CIT, TSC22D2, PNISR, LMO4, CUL4A, COL4A3, NEO1, FEZ1, MARS1, PHLDB1, MSH3, MKLN1, NDUFV1, TMEM106B, HTRA3, SMPD1, CCNC, TNFAIP6, MBNL2, PYGL, HBG2, FAT3, SNCAIP,
TEAD2, RIMS1, ESYT1, MATN4, ZNHIT6, FBXL3, HSPB9, DDX4, TESK1, CD8B, SNX13, MAST4, ANKH, CENPO, CYP4A22, S100A2, CRB3, FBXL7, OVGP1, TRIP11, DLK2, MRTFA, PHF20, DIS3, FBH1,
VWA1, ADAM2, RFX4, METTL27, KLHL27, ZHX3, PRPF6, GNPAT, SLF1, PIF1, EIF3F, SPAG1, ABCA2, CDK18, OSBPL5, TRIM35, NETO1, MIR26B, MIB2, SEMA3F, ABHD15, VPS33A, STX16, VGLL4, CLDN10,
MTCH2, ZFHX4, ERO1A, NRP2, ITGB7, RFC5, SH3BGRL, PLCG2, POLE3, OGFRL1, HLTF, HSPB7, RPIA, DMBT1, TNRC6A, UBB, FGF13, UQCRH, FLCN, MMP15, EPS15, CD3G, TOP2B, DNAJA2, TTC3,
KIF22, IVD, GABPA, CAD, PKP4, TIRAP, FOXA3, EHD3, DHX58, DDB1, STAU2, SLC22A12, SNRPB, LIPA, RPS16, DAP, CSDE1, HEY1, SUCLG1, UGT2B7, NEK2, YWHAZ, KLHDC1, TBCCD1, POLR3F,
MIR186, ZNF532, FBXL18, SLC22A13, FGD3, NUP42, SH3BP1, KLHDC4, MXRA5, DMRTA2, PTGR2, TLL2, RFX2, ACBD6, CCDC8, EVC2, CACFD1, NRBP1, APCDD1L, TMEM121B, FOXO6, LAS1L, BORCS5, PAX1, PLEKHJ1,
BTN3A3, CHST13, YWHAQ, CCT5, KCNJ8, APLN, NIBAN1, SLCO1B3, TIMP4, PDK3, ATP5F1C, WNT2, NMI, PLCD1, GTF2H5, FERMT2, CHRNA1, CCAR1, RAD51B, SMAD5, SRRM2, PAFAH1B3, PTBP3, MFN2, UQCRB,
ETF1, SRPRB, CORO2A, PIPOX, TNFSF13, EHBP1, CELF1, SUCLA2, FRMD6, PTPRR, RAB11A, SEPTIN11, SEPHS1, WNT6, PCNP, UNKL, KLHL14, PWP2, RPGRIP1, CFDP1, INF2, P2RX3, PTGR1, ISL1, CNTLN,
SRP54, ISY1, IL20RB, TLL1, RESP18, BFAR, COIL, WASHC3, WDR45B, CDC42SE2, ADM2, GPR17, GPR176, P3H2, NELFA, XPO5, RASSF9, CDK10, COQ2, PMF1, MYOM2, BICDL1, EP400, PKP1, NECTIN4,
RELL1, U2AF2, RTCA, PEX5, PLCXD1, KCNG1, GZMK, HDGFL3, CCR8, GSC, GOLPH3, ST3GAL3, WBP1L, SYT13, TMEM40, TUBGCP3

Gene list: Depressive Disorder
A condition characterized by pervasive dysphoric mood, loss of interests, and inability to experience pleasure. (Human Phenotype Ontology, HP_0000716)
Link: http://ctdbase.org/detail.go?type=disease&acc=MESH:D003866
